# mediator complex binding

Organism: Homo sapiens
Source: Gene Ontology annotations
Aspect: molecular function
Evidence codes: IDA direct assay; IEA electronic annotation

Binding to a mediator complex. The mediator complex is a protein complex that interacts with the carboxy-terminal domain of the largest subunit of RNA polymerase II and plays an active role in transducing the signal from a transcription factor to the transcriptional machinery. The Saccharomyces complex contains several identifiable subcomplexes: a head domain comprising Srb2, -4, and -5, Med6, -8, and -11, and Rox3 proteins; a middle domain comprising Med1, -4, and -7, Nut1 and -2, Cse2, Rgr1, Soh1, and Srb7 proteins; a tail consisting of Gal11p, Med2p, Pgd1p, and Sin4p; and a regulatory subcomplex comprising Ssn2, -3, and -8, and Srb8 proteins. Metazoan mediator complexes have similar modular structures and include homologs of yeast Srb and Med proteins.

Genes annotated directly (1):
- GLI3 (GLI family zinc finger 3): enables, IDA PMID:17000779

Genes annotated directly: enables, IEA (4):
- ELK1 (ETS transcription factor ELK1)
- NIPBL (NIPBL cohesin loading factor)
- SMC1A (structural maintenance of chromosomes 1A)
- SMC3 (structural maintenance of chromosomes 3)

Complexes and other annotated entities (1):
- CKM complex variant 1: enables, IDA PMID:24882805

Identifier: GO:0036033
Parent terms: is a protein-containing complex binding
